microRNA set: GNL2
Species: Homo sapiens
Database: miEAA, miRTarBase mature

microRNAs (2):
hsa-miR-484, hsa-miR-877-3p
